Organism: Caenorhabditis elegans
Source: WormEnrichr library Coexpression Predicted GO Molecular Function 2018
Set type: genes predicted for the term from their co-expression with genes already linked to it

Genes (135):
- ads-1 (Alkyldihydroxyacetonephosphate synthase)
- agxt-1 (Alanine--glyoxylate aminotransferase)
- alh-12 (Aldehyde dehydrogenase domain-containing protein)
- alkb-1 (Fe2OG dioxygenase domain-containing protein)
- aprt-1 (Adenine phosphoribosyltransferase)
- aqp-11 (Aquaporin)
- arx-4 (putative actin-related protein 2/3 complex subunit 2)
- arx-5 (putative actin-related protein 2/3 complex subunit 3)
- asg-1 (putative ATP synthase subunit g 1, mitochondrial)
- asg-2 (putative ATP synthase subunit g 2, mitochondrial)
- asna-1 (ATPase asna-1)
- atp-5 (ATP synthase subunit d, mitochondrial)
- bca-2 (Carbonic anhydrase)
- byn-1 (Cell adhesion protein byn-1)
- C14B9.10 (Complex III subunit 9)
- C25G4.2 (Esterase C25G4.2)
- C38C3.4 (non-specific serine/threonine protein kinase)
- C46G7.1 (Ribonuclease kappa)
- cal-1 (Calmodulin-like protein;EF-hand domain-containing protein)
- cal-2 (EF-hand domain-containing protein)
- cdd-1 (Cytidine deaminase)
- cex-2 (Calexcitin-2)
- cnb-1 (EF-hand domain-containing protein;Protein phosphatase 2B regulatory subunit cnb-1)
- coq-3 (Ubiquinone biosynthesis O-methyltransferase, mitochondrial)
- cps-6 (Endonuclease G, mitochondrial)
- cpz-2 (cathepsin X)
- cri-3 (Conserved regulator of innate immunity protein 3)
- cyc-2.1 (Cytochrome c 2.1)
- cyn-1 (Peptidyl-prolyl cis-trans isomerase 1)
- cyn-3 (Peptidyl-prolyl cis-trans isomerase 3)
- daf-31 (N-alpha-acetyltransferase daf-31)
- dhrs-4 (Dehydrogenase/reductase SDR family member 4)
- dlc-2 (putative dynein light chain 2, cytoplasmic)
- dnj-21 (Mitochondrial import inner membrane translocase subunit TIM14)
- dpm-1 (Dolichol-phosphate mannosyltransferase subunit 1)
- drr-2 (RRM domain-containing protein)
- eif-1 (SUI1 domain-containing protein)
- eif-3.E (Eukaryotic translation initiation factor 3 subunit E)
- eif-3.F (Eukaryotic translation initiation factor 3 subunit F)
- eif-3.G (Eukaryotic translation initiation factor 3 subunit G)
- eif-3.H (Eukaryotic translation initiation factor 3 subunit H)
- emg-1 (Ribosomal RNA small subunit methyltransferase nep-1)
- exos-7 (Ribosomal RNA-processing protein 42)
- F08F8.7 (Ribulose-phosphate 3-epimerase)
- F09E5.3 (Putative deoxyribose-phosphate aldolase)
- F37F2.2 (putative signal recognition particle 19 kDa protein)
- F49C12.12 (DUF1648 domain-containing protein;Ribonuclease kappa)
- F52C12.6 (Protein kinase domain-containing protein;non-specific serine/threonine protein kinase)
- F59E12.15 (Protein kinase domain-containing protein)
- fbxl-1 (F-box/LRR-repeat protein fbxl-1)
- gex-4 (GPN-loop GTPase 3)
- got-1.2 (Aspartate aminotransferase, cytoplasmic)
- gtf-2A2 (Transcription initiation factor IIA subunit 2)
- his-35 (Histone H2A)
- his-71 (Histone H3.3 type 1)
- hpo-18 (ATP synthase subunit epsilon, mitochondrial)
- ife-1 (Eukaryotic translation initiation factor 4E-1;eIF-4F 25 kDa subunit)
- ife-2 (Eukaryotic translation initiation factor 4E-2)
- inx-15 (Innexin)
- iscu-1 (NIF system FeS cluster assembly NifU N-terminal domain-containing protein)
- let-60 (Ras protein let-60)
- lpd-6 (Brix domain-containing protein)
- mai-2 (ATPase inhibitor mai-2, mitochondrial)
- mak-2 (MAP kinase-activated protein kinase mak-2)
- mpc-1 (putative mitochondrial pyruvate carrier 1)
- mrpl-11 (Large ribosomal subunit protein uL11m)
- mrpl-13 (Ribosomal protein L13)
- mrpl-16 (Large ribosomal subunit protein uL16m)
- mrpl-39 (Mitochondrial Ribosomal Protein, Large)
- mrps-11 (Ribosomal protein S11)
- mrps-6 (Small ribosomal subunit protein bS6m)
- mrps-7 (Small ribosomal subunit protein uS7m)
- mtss-1 (Single-stranded DNA-binding protein, mitochondrial)
- nape-1 (N-acyl-phosphatidylethanolamine-hydrolyzing phospholipase D 1)
- nduf-7 (putative NADH dehydrogenase)
- ndus-8 (putative NADH dehydrogenase)
- nlp-40 (Peptide P4)
- nobh-1 (RNA-binding protein NOB1)
- nsun-1 (26S rRNA (cytosine-C(5))-methyltransferase nsun-1)
- ola-1 (Obg-like ATPase 1)
- pfn-3 (Profilin-3)
- pnp-1 (Purine nucleoside phosphorylase)
- ppm-2 (putative protein phosphatase 2C T23F11.1)
- pyp-1 (Inorganic pyrophosphatase 1)
- R06C1.4 (RRM domain-containing protein)
- R07E3.1 (Papain family cysteine protease;Pept_C1 domain-containing protein)
- R07E4.3 (Cytochrome b-c1 complex subunit 8)
- R12E2.13 (MIR domain-containing protein)
- rab-19 (Ras-related protein Rab-43)
- rab-39 (Ras-related protein rab-39)
- rack-1 (Small ribosomal subunit protein RACK1)
- rcan-1 (Calcipressin-like protein)
- rpl-10a (Large ribosomal subunit protein uL1)
- rpl-13 (Large ribosomal subunit protein eL13)
- rpl-13A (Large ribosomal subunit protein uL13)
- rpl-23 (Large ribosomal subunit protein uL14)
- rpl-30 (Large ribosomal subunit protein eL30)
- rpl-35 (Large ribosomal subunit protein uL29)
- rpl-37.1 (Ribosomal protein L37)
- rpl-37.2 (Large ribosomal subunit protein eL37)
- rpl-5 (Large ribosomal subunit protein uL18)
- rplp-0 (Large ribosomal subunit protein uL10)
- rplp-1 (Large ribosomal subunit protein P1)
- rps-13 (Small ribosomal subunit protein uS15)
- rps-14 (Small ribosomal subunit protein uS11)
- rps-26 (Small ribosomal subunit protein eS26)
- rps-27A (Ubiquitin-like protein 1)
- rps-29 (Small ribosomal subunit protein uS14)
- rps-3 (Small ribosomal subunit protein uS3)
- rps-5 (Small ribosomal subunit protein uS7)
- rps-9 (Small ribosomal subunit protein uS4)
- sdhd-1 (Putative succinate dehydrogenase)
- sec-61.B (Protein transport protein Sec61 subunit beta)
- sec-61.G (Protein transport protein Sec61 subunit gamma)
- sek-1 (Dual specificity mitogen-activated protein kinase kinase sek-1)
- slc-25A37 (Mitoferrin)
- sup-12 (RRM domain-containing protein)
- T02H6.11 (Cytochrome b-c1 complex subunit 7)
- T27E9.2 (Cytochrome b-c1 complex subunit 6)
- tct-1 (Translationally-controlled tumor protein homolog)
- timm-23 (Mitochondrial import inner membrane translocase subunit TIM23)
- tin-10 (Mitochondrial import inner membrane translocase subunit Tim10)
- tin-13 (Mitochondrial import inner membrane translocase subunit tim-13)
- tomm-20 (Mitochondrial import receptor subunit TOM20 homolog)
- ubq-2 (Ubiquitin)
- ucr-11 (Cytochrome b-c1 complex subunit 10)
- ufc-1 (Ubiquitin-fold modifier-conjugating enzyme 1)
- upb-1 (Beta-ureidopropionase)
- vha-1 (V-type proton ATPase 16 kDa proteolipid subunit c 1)
- vha-14 (V-type proton ATPase subunit D)
- vha-9 (putative V-type proton ATPase subunit F)
- Y82E9BR.14 (Glycolipid transfer protein domain-containing protein)
- ZK1127.5 (putative RNA 3'-terminal phosphate cyclase-like protein)
- ZK550.6 (putative phytanoyl-CoA dioxygenase)
- znf-593 (Zinc finger protein 593 homolog)

Gene set: small ribosomal subunit rRNA binding (GO:0070181)
